# Neutrophil progenitor cell, Fetal liver

Organism: Mus musculus
Source: CellMarker 2.0
Tissue: Fetal liver
Condition: normal

Marker genes (1):
- Mpo (myeloperoxidase): experiment (PMID 32690901)

Papers: Comparative analysis of cell lineage differentiation during hepatogenesis in humans and mice at the single-cell transcriptome level. Cell research 2020 (PMID 32690901)
